Gene set: negative regulation of platelet aggregation
Species: Homo sapiens
Database: Harmonizome dataset GO Biological Process Annotations 2015
Description: Any process that decreases the rate, frequency or extent of platelet aggregation. Platelet aggregation is the adhesion of one platelet to one or more other platelets via adhesion molecules. (Gene Ontology, GO_0090331)
Link: http://amigo.geneontology.org/amigo/term/GO:0090331
Set type: biological process

Genes (7):
ALOX12, PRKG1, SERPINE2, ADAMTS18, UBASH3B, PRKCD, C1QTNF1
